Organism: Homo sapiens
Source: Harmonizome dataset GO Cellular Component Annotations 2023
Set type: cellular component
Association: gene-cellular component associations from curated gene annotations
Measurement: association by literature curation

Genes (87):
- LUM (lumican)
- NEU1 (neuraminidase 1)
- PSAP (prosaposin)
- OGN (osteoglycin)
- CTSK (cathepsin K)
- CEL (carboxyl ester lipase)
- PRELP (proline and arginine rich end leucine rich repeat protein)
- CSPG4 (chondroitin sulfate proteoglycan 4)
- SDC3 (syndecan 3)
- MAN2B1 (mannosidase alpha class 2B member 1)
- HSPG2 (heparan sulfate proteoglycan 2)
- APOB (apolipoprotein B)
- SDC4 (syndecan 4)
- CTSL (cathepsin L)
- CTSS (cathepsin S)
- IDUA (alpha-L-iduronidase)
- GPC4 (glypican 4)
- GALC (galactosylceramidase)
- FUCA1 (alpha-L-fucosidase 1)
- HEXA (hexosaminidase subunit alpha)
- GPC2 (glypican 2)
- TPP1 (tripeptidyl peptidase 1)
- GUSB (glucuronidase beta)
- ACAN (aggrecan)
- MAN2B2 (mannosidase alpha class 2B member 2)
- VCAN (versican)
- CUBN (cubilin)
- HPSE (heparanase)
- SCARB2 (scavenger receptor class B member 2)
- SMPD1 (sphingomyelin phosphodiesterase 1)
- PPT2 (palmitoyl-protein thioesterase 2)
- GALNS (galactosamine (N-acetyl)-6-sulfatase)
- GYG1 (glycogenin 1)
- GPC1 (glypican 1)
- DCN (decorin)
- KERA (keratocan)
- ARSB (arylsulfatase B)
- CTSD (cathepsin D)
- CTSB (cathepsin B)
- BGN (biglycan)
- LGMN (legumain)
- LAMP2 (lysosome associated membrane protein 2)
- ASAH1 (N-acylsphingosine amidohydrolase 1)
- NPC2 (NPC intracellular cholesterol transporter 2)
- HSP90AA1 (heat shock protein 90 alpha family class A member 1)
- CSF3 (colony stimulating factor 3)
- MANBA (mannosidase beta)
- GBA1 (glucosylceramidase beta 1)
- IDS (iduronate 2-sulfatase)
- GM2A (ganglioside GM2 activator)
- GLA (galactosidase alpha)
- NCAN (neurocan)
- OMD (osteomodulin)
- ARSA (arylsulfatase A)
- GNS (glucosamine (N-acetyl)-6-sulfatase)
- NAAA (N-acylethanolamine acid amidase)
- GPC3 (glypican 3)
- PLD3 (phospholipase D family member 3)
- HEXB (hexosaminidase subunit beta)
- PPT1 (palmitoyl-protein thioesterase 1)
- CSPG5 (chondroitin sulfate proteoglycan 5)
- CBLIF (cobalamin binding intrinsic factor)
- CTSV (cathepsin V)
- SDC1 (syndecan 1)
- BCAN (brevican)
- TXNDC5 (thioredoxin domain containing 5)
- GLB1 (galactosidase beta 1)
- CD74 (CD74 molecule)
- SERPINB13 (serpin family B member 13)
- FMOD (fibromodulin)
- ATP13A2 (ATPase cation transporting 13A2)
- GPC5 (glypican 5)
- CHID1 (chitinase domain containing 1)
- GPC6 (glypican 6)
- AGRN (agrin)
- HSPA8 (heat shock protein family A (Hsp70) member 8)
- TCN2 (transcobalamin 2)
- IFI30 (IFI30 lysosomal thiol reductase)
- GBA1LP (glucosylceramidase beta 1 like, pseudogene)
- CTSA (cathepsin A)
- HYAL1 (hyaluronidase 1)
- CTSF (cathepsin F)
- NEU4 (neuraminidase 4)
- SDC2 (syndecan 2)
- NAGLU (N-acetyl-alpha-glucosaminidase)
- SGSH (N-sulfoglucosamine sulfohydrolase)
- GAA (alpha glucosidase)

Gene set: lysosomal lumen
The volume enclosed within the lysosomal membrane. (Gene Ontology, GO_0043202)
Link: http://amigo.geneontology.org/amigo/term/GO:0043202
